Organism: Homo sapiens
Source: Harmonizome dataset ESCAPE Omics Signatures of Genes and Proteins for Stem Cells
Set type: PubMedID
Association: gene-PubMedID associations by PubMedID of publication reporting gene signature
Measurement: association by data aggregation

Genes (712):
AAAS ABCD3 ABCG2 ABRAXAS1 ACBD4 ACOT1 ACSBG2 ACSS1 ACTN4 ADAM23 ADAMTS1 ADAR ADCY3 ADCY4 ADGRA2 ADH5 ADIPOR1 ADIPOR2 AEBP2 AFAP1 AGPAT5 AGTRAP AJUBA AKAP12 AKAP19
AMBRA1 AMOTL2 AMT ANK3 ANKIB1 ANKLE2 ANKMY2 ANKRD10 ANO10 ANO9 ANP32A AOX1 APOA2 APOBEC1 APOBEC3B APOC1 APOO ARF4 ARHGAP12 ARIH2 ARL13B ARL15 ARL6IP5 ARSA ASB15
ASXL1 ATG14 ATP1B1 ATP9A AVPI1 B3GNT7 B4GALT6 BASP1 BCAR1 BCAT2 BCL2A1 BEND6 BMERB1 BMF BMP4 BPIFB2 BTG2 BUB1B BZW2 C11orf58 C16orf54 C17orf67 C19orf47 C20orf96 C8orf74
C9orf152 CACYBP CAD CALCOCO2 CALU CAMK2N1 CAPNS1 CARF CASQ2 CATSPERG CBR3 CBX1 CBX7 CCDC141 CCDC159 CCDC38 CCDC60 CCDC85A CCL5 CCN2 CCR6 CCT4 CCT8 CD320 CD37
CD38 CDC42SE1 CDC7 CDCA3 CDH3 CDK6 CDKN1A CEND1 CEP55 CEP70 CEPT1 CERKL CFC1 CHD9 CHMP7 CIC CISH CITED2 CLDN4 CMKLR2 CNMD CNOT8 CNTN2 COBL COIL
COL18A1 CORO6 CORO7 COX20 CPSF4L CREB3 CRIPTO CSAD CSRNP3 CTBP2 CTDSP1 CTNNA3 CWF19L2 CXCR4 CXXC4 CYB5A CYP2S1 DCTN6 DCUN1D3 DENND1B DENND2C DGKE DHRS3 DHX8 DIDO1
DIXDC1 DKK1 DLL1 DLL3 DMAC2 DNAH14 DNAJA3 DNAJC21 DNAJC27 DNAJC5 DNMT3A DOCK1 DOP1B DPM2 DPP4 DPPA3 DPYSL4 DRAM2 DST DUS3L DUSP12 DUSP6 DYRK3 DZIP1 E2F4
EDN1 EDNRB EID3 ELOC EMB ENAH ENC1 ENPP2 ENPP3 EPAS1 EPHA10 EPHA4 EPHX2 ERCC4 ERICH4 ETV4 EVX1 EXOC3L1 F13B F2RL1 FAM110C FAM174A FAM3D FAM91A1 FBXO15
FBXO36 FBXO39 FBXO6 FGD4 FGF1 FGF4 FGFBP1 FOXD3 FOXH1 FSCN1 FSTL1 FUBP3 FUNDC1 FUT9 GABARAPL2 GAD2 GASK1B GBX2 GCM1 GCNT2 GDF3 GID8 GJB3 GJB4 GJB5
GLB1 GLUL GNA13 GOLM1 GPA33 GPC4 GPN1 GPR139 GPR152 GPR18 GPS1 GRHL3 GRIA3 GRSF1 GSTA4 GSTM1 GSTP1 GTF2I GTF3C3 GUCA2A H2AC11 H2AC6 H2AX H3-3B H3C11
H4C4 HCK HES1 HESX1 HHIP HIC2 HLTF HNRNPH1 HRK HROB HS3ST3B1 HS6ST1 HS6ST2 HSD17B11 HSPA9 HUNK ID3 IDH1 IFFO2 IFITM1 IFITM2 IFITM3 IFITM5 IFNGR2 IGBP1
IGF2BP3 IGFBP2 IGSF8 IL17RD IL6ST INAVA INTS3 IRF2BPL ISLR2 ITPK1 JARID2 JUP KAT2B KAT7 KCNC2 KCNH3 KCNRG KCNS2 KCTD11 KDM1A KDM2B KDM5B KIT KLF16 KLF2
KLF9 KRIT1 KYAT3 LAMC2 LARGE2 LDHB LEFTY1 LEFTY2 LHB LIFR LMTK3 LOC102723903 LPAR6 LRCH4 LRPAP1 LRRC2 LRRC40 LRRN2 LTAP1 LY75 LYSMD3 MACROH2A2 MANEAL MAP10 MAP3K11
MAP7 MAPKAPK3 MATCAP1 MAX MB MB21D2 MBP MED21 MEST MGARP MGAT3 MGAT4C MIB2 MINK1 MLLT11 MLLT6 MOB4 MOBP MRAS MREG MRPL23 MRPL28 MRPL50 MSC MSH4
MSH6 MSLN MTARC2 MTF2 MTSS1 MYBL2 MYCN MYO5A MYT1L MZF1 NABP1 NANOG NANOS3 NCOA2 NDUFA5 NDUFV2 NEK8 NFATC4 NFKBIA NID2 NIT2 NOCT NODAL NOLC1 NOS1
NPTX2 NPY1R NQO1 NR0B1 NR3C1 NR4A1 NRBF2 NRSN1 NRTN NSF NSG2 NSMAF NT5DC1 NUDT16L1 NUDT3 NUDT4 NUFIP2 NXPH3 OAZ2 ODC1 OGFR OGT OTX2 OXNAD1 PAICS
PANK1 PCBD2 PCNX3 PDE4A PDGFC PDK1 PDPK1 PDPN PEX1 PEX16 PFN2 PGAP6 PHACTR1 PHC1 PHF19 PHOSPHO2 PHOX2B PHYH PHYHIPL PIKFYVE PIP4P2 PIP5KL1 PIPOX PITPNB PKM
PKN2 PLA2G2F PLD4 PLEKHF1 PLEKHF2 PLEKHG5 PLIN3 PLK3 PLLP PLPP1 PLSCR1 PML PMPCB PORCN POU5F1 PPP1R14A PPP1R15B PPP1R16A PPP2R5C PRCC PRDX2 PRMT3 PRMT8 PROS1 PSAT1
PSEN2 PSIP1 PTCH1 PTGES PTGFRN PTGS1 PTMA PTPRB PUM3 RAB2B RAB3D RAI14 RALGPS2 RAP2B RARG RASGEF1B RASSF3 RAX RBBP5 RBM26 RBM48 RBMS2 RBPMS RCOR2 RDM1
REEP3 REN RERG REST RFC5 RGS20 RHBDD2 RHOF RIF1 RIPK3 RLIM RMND5B RNASE4 RNASEH2A ROR1 RPAP1 RPL7A RPL7L1 RPP14 RPS15A RPS19 RPS21 RRP15 RTCB RTL8B
RTP4 RUSC2 S1PR2 SAA4 SACM1L SALL1 SALL3 SALL4 SAMM50 SASS6 SCAMP4 SCRN1 SDR9C7 SEC14L1 SEMA6A SEMA6C SEPHS1 SEPSECS SERTAD2 SETDB1 SFRP1 SFTPD SFXN1 SHCBP1L SHISA2
SHKBP1 SHOC2 SIGIRR SIL1 SIRPA SLC12A7 SLC20A1 SLC25A20 SLC25A25 SLC25A36 SLC25A5 SLC2A3 SLC30A1 SLC35F5 SLC37A1 SLC37A2 SLC39A3 SLC39A4 SLC44A1 SLC44A2 SLC46A3 SLC5A11 SLC5A6 SLC6A15 SLC6A7
SLC6A8 SLCO4C1 SLCO5A1 SLIT2 SMS SMYD2 SNRPN SNURF SNX10 SNX32 SORBS1 SOS1 SOX13 SOX2 SOX4 SP1 SP3 SP7 SPATS1 SPESP1 SPIC SPIN4 SPINDOC SPINT2 SPP1
SPPL3 SPRED1 SPRED2 SPRY2 SPRY4 SRRM1 SRXN1 SSBP3 SSMEM1 ST6GALNAC2 ST6GALNAC4 ST7 ST8SIA1 STC2 STEAP3 STK16 STMN1 STMN2 STOML1 STX11 STYXL2 SULF2 SUN5 SURF6 SUSD4
SYNCRIP SYNJ2 TAAR3P TAF12 TBC1D13 TBC1D9 TBL1XR1 TBX20 TBX3 TBXAS1 TBXT TCAM1P TCEA1 TCEA3 TDH TEAD1 TEX264 TEX36 TEX46 TFCP2L1 TFDP1 TGIF1 THNSL2 TJP2 TLCD1
TLE3 TM7SF2 TM7SF3 TMEFF1 TMEM107 TMEM131 TMEM209 TMEM231 TMEM253 TMEM263 TMEM270 TMEM40 TMEM70 TMOD3 TMT1A TNFRSF19 TNFSF12 TNFSF12-TNFSF13 TOMM40L TOX4 TP53BP1 TPD52 TPM4 TRIB3 TRIL
TRIM2 TRIM25 TRIM34 TRIM35 TRIM5 TRIM7 TRIM8 TRIP12 TTL TTLL6 TUBB2B TUBB3 TXLNB TXLNG U2SURP UBA3 UBAP2L UBB UBL3 UFM1 UNK UPP1 URM1 USF1 USP1
USP44 USP48 USP5 UTP11 VANGL1 VEGFC VSTM5 WDR12 WHR1 WNT1 WRAP53 WSB2 XRN2 YWHAG ZBED4 ZBTB38 ZBTB40 ZBTB44 ZC3HAV1 ZFP3 ZFP36L1 ZFP42 ZFP57 ZIC2 ZIC3
ZIC5 ZMYND8 ZNF148 ZNF189 ZNF205 ZNF316 ZNF428 ZNF585A ZNF616 ZNF704 ZNF790 ZSCAN10

Set: ChIP_NACC1_18358816
Study: PMID:18358816
